Disease: Transfusion-Related Acute Lung Injury
Species: Homo sapiens
Database: DisGeNET, all sources
UMLS: C0948343
Class: Disease or Syndrome

Score below 0.1, mostly text-mined (24):
SLC44A2, CD40LG, CD40, CYBB, DNASE1, ELK3, EPHB1, CXCL2, IL2, IL6, IL10, P2RX1, PRKCG, SLC6A2, SPP1, TRPC6, SLIT2, CORO1A, TSPAN15, DUOX2, DUOX1, ROBO4, CD177, WDR26
